# itgb8

Organism: Homo sapiens
Source: Harmonizome dataset GeneRIF Biological Term Annotations
Set type: biological term
Association: gene-biological term associations from literature-supported statements describing functions of genes
Measurement: association by literature curation

integrin, beta 8. This gene is a member of the integrin beta chain family and encodes a single-pass type I membrane protein with a VWFA domain and four cysteine-rich repeats. This protein noncovalently binds to an alpha subunit to form a heterodimeric integrin complex. In general, integrin complexes mediate cell-cell and cell-extracellular matrix interactions and this complex plays a role in human airway epithelial proliferation. Alternatively spliced variants which encode different protein isoforms have been described; however, not all variants have been fully characterized. [provided by RefSeq, Jul 2008] (NCBI Entrez Gene Database, 3696)

Genes (4):
- ITGB8 (integrin subunit beta 8)
- MIR145 (microRNA 145)
- MIR20A (microRNA 20a)
- MIR93 (microRNA 93)
